Organism: Rattus norvegicus
Source: Gene Ontology annotations
Aspect: biological process
Evidence codes: IEA electronic annotation; ISO sequence orthology; ISS sequence or structural similarity

Genes annotated directly (1):
- Arx (aristaless related homeobox): involved in, ISS; IEA; ISO

Further genes annotated to more specific terms (1):
Rfx6

GO term: intestinal type D enteroendocrine cell differentiation
The process in which relatively unspecialized cells acquire specialized structural and/or functional features of an intestinal type D enteroendocrine cell. Intestinal type D enteroendocrine cells are found in the gastrointestinal tract and in the pancreas and secrete somatostatin.
Identifier: GO:7770025
Parent terms: is a enteroendocrine cell differentiation; is a neuroendocrine cell differentiation
Child terms with annotated genes: pancreatic D cell differentiation (1)
